Organism: Danio rerio
Source: Gene Ontology annotations
Aspect: biological process
Evidence codes: IBA biological aspect of ancestor

Genes annotated directly (1):
- cpne1 (copine I): involved in, IBA

GO term: positive regulation of tumor necrosis factor-mediated signaling pathway
Any process that activates or increases the frequency, rate or extent of tumor necrosis factor-mediated signaling pathway.
Identifier: GO:1903265
Synonyms: positive regulation of tumor necrosis factor-mediated signalling pathway; up regulation of tumor necrosis factor-mediated signaling pathway; up regulation of tumor necrosis factor-mediated signalling pathway; up-regulation of tumor necrosis factor-mediated signaling pathway; up-regulation of tumor necrosis factor-mediated signalling pathway; upregulation of tumor necrosis factor-mediated signaling pathway
Parent terms: is a positive regulation of cytokine-mediated signaling pathway; is a regulation of tumor necrosis factor-mediated signaling pathway
Regulates: positively regulates tumor necrosis factor-mediated signaling pathway
